Organism: Homo sapiens
Source: Enrichr library GO Biological Process 2026
Set type: genes annotated to a Gene Ontology biological process
Resource: http://www.geneontology.org/

Genes (23):
- PIK3C3 (phosphatidylinositol 3-kinase catalytic subunit type 3)
- WDR91 (WD repeat domain 91)
- RAB5A (RAB5A, member RAS oncogene family)
- ATG14 (autophagy related 14)
- LMTK2 (lemur tail kinase 2)
- WDR81 (WD repeat domain 81)
- EMP2 (epithelial membrane protein 2)
- HOOK3 (hook microtubule tethering protein 3)
- ANKRD27 (ankyrin repeat domain 27)
- KIF16B (kinesin family member 16B)
- PTPN23 (protein tyrosine phosphatase non-receptor type 23)
- EEA1 (early endosome antigen 1)
- FHIP1B (FHF complex subunit HOOK interacting protein 1B)
- AKTIP (AKT interacting protein)
- SNX16 (sorting nexin 16)
- SNF8 (SNF8 subunit of ESCRT-II)
- HOOK1 (hook microtubule tethering protein 1)
- RILP (Rab interacting lysosomal protein)
- STX8 (syntaxin 8)
- PIK3R4 (phosphoinositide-3-kinase regulatory subunit 4)
- HOOK2 (hook microtubule tethering protein 2)
- RAB7A (RAB7A, member RAS oncogene family)
- BECN1 (beclin 1)

Set: Early Endosome to Late Endosome Transport (GO:0045022)
